larval abdominal 3 lch5 neuron
Drosophila melanogaster, FlyBase phenotype annotations (phenotypic class, or the anatomical structure affected)

Any larval abdominal lch5 neuron (FBbt:00002019) that has its soma located in some larval abdominal segment 3 (FBbt:00001750).

Identifier: FBbt:00002380
Parent terms: is a larval abdominal 3 neuron; is a larval abdominal lch5 neuron

Genes whose perturbation gives this phenotype (5):
- abd-A (abdominal A): abd-A<K622> (embryonic stage) PMID:9463350
- exd (extradenticle): exd<1> (embryonic stage) PMID:9463350
- hth (homothorax): hth<dtl-S142204> (embryonic stage) PMID:9463350; hth<P1-K1-8> (embryonic stage) PMID:9463350; hth<64-1> (embryonic stage) PMID:9463350; 5 more
- insc (inscuteable): insc<Δ13> (embryonic stage) PMID:9347916
- ttk (tramtrack): ttk<1e11> PMID:9875855
